# Retinal epi, Embryonic stem cells

Organism: Homo sapiens
Source: singleCellBase
Tissue: Embryonic stem cells

Markers, PMID 33152263 (3):
FOXJ1 MITF OTX2

Papers: Defifining the Teratoma as a Model for Multi-lineage Human Development
